Organism: Homo sapiens
Source: miEAA, miRPathDB GO Cellular component mature

microRNAs (46):
hsa-miR-127-5p, hsa-miR-9-5p, hsa-miR-148b-3p, hsa-miR-489-5p, hsa-miR-15b-5p, hsa-miR-130b-3p, hsa-miR-3140-5p, hsa-miR-19b-3p, hsa-miR-30a-5p, hsa-miR-155-5p, hsa-miR-301a-3p, hsa-miR-331-3p, hsa-miR-124-3p, hsa-miR-484, hsa-miR-423-5p, hsa-miR-152-3p, hsa-miR-1296-5p, hsa-miR-16-5p, hsa-miR-7-2-3p, hsa-miR-5189-3p, hsa-miR-451a, hsa-miR-378a-3p, hsa-miR-19a-3p, hsa-miR-7704, hsa-miR-3666,
hsa-miR-1537-3p, hsa-miR-4295, hsa-miR-4787-5p, hsa-miR-130a-3p, hsa-miR-1249-3p, hsa-miR-7-5p, hsa-miR-744-5p, hsa-miR-4468, hsa-miR-324-3p, hsa-miR-100-5p, hsa-miR-301b-3p, hsa-miR-15a-5p, hsa-miR-3659, hsa-miR-148a-3p, hsa-miR-1184, hsa-miR-4697-3p, hsa-miR-1-3p, hsa-miR-133a-3p, hsa-miR-4308, hsa-miR-195-5p, hsa-miR-146a-5p

microRNA set: intracellular vesicle
